# NADH dehydrogenase activity

Organism: Escherichia coli K-12
Source: Gene Ontology annotations
Aspect: molecular function
Evidence codes: IBA biological aspect of ancestor; IDA direct assay

Catalysis of the reaction: NADH + H+ + acceptor = NAD+ + reduced acceptor.

Genes annotated directly (18):
- nuoJ (NADH:quinone oxidoreductase subunit J): contributes to, IDA PMID:3122832
- nuoH (NADH:quinone oxidoreductase subunit H): contributes to, IDA PMID:3122832; IBA
- preT (dihydropyrimidine dehydrogenase (NAD(+)) subunit PreT): enables, IDA PMID:21169495
- fdhF (formate dehydrogenase H): contributes to, IBA
- nuoB (NADH:quinone oxidoreductase subunit B): contributes to, IDA PMID:3122832
- nuoF (NADH:quinone oxidoreductase subunit F): contributes to, IDA PMID:3122832; IBA
- nuoI (NADH:quinone oxidoreductase subunit I): contributes to, IDA PMID:3122832; IBA
- nuoG (NADH:quinone oxidoreductase subunit G): contributes to, IDA PMID:3122832; IBA
- hycF (hydrogenase 3): contributes to, IBA
- nuoN (NADH:quinone oxidoreductase subunit N): contributes to, IDA PMID:3122832
- nuoA (NADH:quinone oxidoreductase subunit A): contributes to, IDA PMID:3122832
- nuoC (NADH:quinone oxidoreductase subunit CD): contributes to, IDA PMID:3122832
- nuoM (NADH:quinone oxidoreductase subunit M): contributes to, IDA PMID:3122832; IBA
- hyfH (hydrogenase 4 component H): contributes to, IBA
- nuoL (NADH:quinone oxidoreductase subunit L): contributes to, IDA PMID:3122832
- preA (dihydropyrimidine dehydrogenase (NAD(+)) subunit PreA): enables, IDA PMID:21169495
- nuoE (NADH:quinone oxidoreductase subunit E): contributes to, IDA PMID:3122832; IBA
- nuoK (NADH:quinone oxidoreductase subunit K): contributes to, IDA PMID:3122832

Further genes annotated to more specific terms (13):
- hycC (hydrogenase 3 membrane subunit HycC)
- hycE (hydrogenase 3 large subunit)
- hycG (hydrogenase 3)
- hyfB (hydrogenase 4 component B)
- hyfD (hydrogenase 4 component D)
- hyfG (hydrogenase 4 catalytic subunit HyfG)
- hyfI (hydrogenase 4 catalytic subunit HyfI)
- kefF (regulator of KefC-mediated potassium transport and quinone oxidoreductase)
- kefG (glutathione-regulated potassium-efflux system ancillary protein KefG)
- ndh (NADH:quinone oxidoreductase II)
- qorB (NAD(P)H:quinone oxidoreductase)
- wrbA (NAD(P)H:quinone oxidoreductase)
- yieF (quinone reductase)

Identifier: GO:0003954
Parent terms: is a oxidoreductase activity, acting on NAD(P)H
Child terms with annotated genes: NADH dehydrogenase (ubiquinone) activity (20); NADH dehydrogenase (quinone) (non-electrogenic) activity (12)
